Organism: Rattus norvegicus
Source: Gene Ontology annotations
Aspect: biological process
Evidence codes: IBA biological aspect of ancestor; IEA electronic annotation; IMP mutant phenotype; ISO sequence orthology; ISS sequence or structural similarity

Genes annotated directly (6):
- Ppm1f (protein phosphatase, Mg2+/Mn2+ dependent, 1F): involved in, IEA; ISO
- Bmp6 (bone morphogenetic protein 6): involved in, IEA; ISO
- Rgcc (regulator of cell cycle): acts upstream of, ISO | involved in, ISO
- Nexmif (neurite extension and migration factor): involved in, IMP PMID:24071057; IBA
- Notch1 (notch receptor 1): involved in, IEA; ISO
- Tgfb1 (transforming growth factor, beta 1): involved in, ISS; IEA; ISO

Genes annotated directly: involved in, ISO (4):
Epcam, Mad2l2, Notch4, Vegfa

GO term: negative regulation of cell-cell adhesion mediated by cadherin
Any process that stops, prevents, or reduces the frequency, rate or extent of cell-cell adhesion mediated by cadherin.
Identifier: GO:2000048
Parent terms: is a negative regulation of cell-cell adhesion; is a regulation of cell-cell adhesion mediated by cadherin
Regulates: negatively regulates cell-cell adhesion mediated by cadherin
